Organism: Homo sapiens
Source: DSigDB
Evidence: PubChem bioassay activity

Targets (2):
- CYP3A4 (cytochrome P450 family 3 subfamily A member 4): Potency 5.0119 uM
- SMN2 (survival of motor neuron 2, centromeric): Potency 12.5893 uM

Compound: JNJ-16259685
